Complement hyperactivation-angiopathic thrombosis-protein-losing enteropathy syndrome
Homo sapiens, Orphanet rare diseases and associated genes

A rare genetic disease characterized by CD55 deficiency with complement hyperactivation, angiopathic thrombosis, and protein-losing enteropathy with abdominal pain, diarrhea, vomiting, primary intestinal lymphangiectasia, hypoproteinemic edema, and malabsorption, leading to anemia and growth delay. Bowel inflammation and recurrent infections associated with hypogammaglobulinemia may also be observed.

Identifier: ORPHA:566175
Parent terms: is a Intestinal lymphangiectasia; is a Rare immune disease with inflammatory bowel disease

Associated genes (1):
- CD55 (CD55 molecule (Cromer blood group)): disease-causing germline mutation(s), PMID:30565236
